KAT2B (Homo sapiens): relations recorded in MSigDB transcription factor motif sets

KAT2B controls expression of AAMP; ACIN1; ADAM15; AKAP12; ALDH16A1; ANKS1B; ANTKMT; APH1A; APPL2; ARAP1; ARF6; ARHGAP1; ARL4C; ARMC6; ASCL1; ATP8A2; BAHD1; BCL11A; BCL2L1; BEST2; BHLHE41; BLCAP; BORA; C14orf119; C1orf43.
KAT2B controls expression of CA11; CACNB2; CAMK2D; CANX; CAST; CDK15; CDK17; CFAP161; CHD4; CHMP1B; CKS1B; CRIM1; CSMD3; CSRNP2; CTBP2; CXXC5; DALRD3; DDAH2; DDIT4; DGKA; DLX1; DMD; DMTF1; DPF3; DPP3.
KAT2B controls expression of DPYSL2; DTL; E2F3; EBAG9; EDEM2; EFNB3; EGR3; ELAVL4; ELMO1; EMCN; EMP1; ENSA; EPHB1; EPN3; ERBIN; ESRRG; FBRS; FBXL19; FDPS; FGF12; FGFR1; FNBP1L; FOXP1; FSHB; FURIN.
KAT2B controls expression of FZD5; GABRA1; GAS2L2; GATA1; GATB; GDNF; GEMIN8; GFRA3; GGNBP2; GJB1; GJB2; GPC3; GPLD1; GRK5; GRM7; GSE1; GSN; HBEGF; HCN3; HEBP1; HEXIM1; HMGCS1; HOXA2; HOXC4; HOXC6.
KAT2B controls expression of HTN1; IKBKB; ING2; INHA; IRAK1; JADE3; JARID2; JUNB; JUND; KCNAB2; KCNH3; KCNN3; KCNQ1DN; KCNT2; KIF3B; KRTAP23-1; KTN1; LBX1; LDOC1; LHX6; LINC03124; LTBR; MACO1; MAML3; MAP3K4.
KAT2B controls expression of MAP4K2; MIDEAS; MLLT6; MOAP1; MPPED2; MTA2; MYCL; NDNF; NEUROG1; NFATC1; NFKBIA; NKX6-2; NLGN3; NLK; NME1; NPR1; NR2F1; NXPH4; OLFM4; OMA1; ORAI1; ORAI3; PACC1; PAMR1; PCDHAC2.
KAT2B controls expression of PDCD10; PDRG1; PHC3; PHF21A; PHF23; PICALM; PIH1D1; PIK3CD; PIK3IP1; PLP1; PML; PNKD; PNOC; POLD4; POMP; PPP1CB; PPP1R1B; PPP3CA; PPP3CB; PPP4C; PRDM13; PREX1; PRKACB; PRKAG2; PRRG1.
KAT2B controls expression of PSMD13; PTBP2; PUM2; PYM1; RARA; RARG; RASGRP2; RBMS2; RERE; RETREG1; RFX2; RGS14; RHOV; RTL3; S100A16; SDF2; SEMA4C; SERPINI1; SHC1; SHISA6; SIRT3; SIX4; SKAP2; SLC12A4; SLC44A1.
KAT2B controls expression of SLC9A6; SLITRK1; SLITRK5; SMPD3; SP6; SREBF2; SRPK2; ST8SIA2; STAG2; STARD13; SUGP2; SUMO2; SUPT6H; SYN1; SYNCRIP; TFAP2D; TFEB; TMEM47; TNFRSF1A; TNRC6A; TOR4A; TRIM3; TRIM55; TSC22D3; TSPAN6.
KAT2B controls expression of TUSC3; TWIST1; VAX1; VIS1; WDFY4; WDTC1; WNT10A; WNT11; WNT3; WNT4; WNT7B; ZBTB18; ZBTB9; ZFYVE26; ZHX2; ZIC1; ZIC3; ZIC4; ZMAT3; ZMYM2; ZMYND8; ZNF23; ZNF395; ZNF408; ZNF768.